INTRACELLULAR TRANSPORT AND VESICLE-MEDIATED PROCESSES
Homo sapiens, Enrichr library CM4AI U2OS Protein Localization Assemblies

Set type: subunits of a protein complex or assembly
Resource: https://cm4ai.org/

Genes (28):
SELENON, TRDN, RDH14, BCAP29, ANKH, SPRYD7, SAAL1, HAUS2, STXBP3, STEAP3, DGKE, RNF167, SLC27A4, CREB3L4, STXBP5, EI24, PTTG1IP, SLC46A1, EXTL2, NSF, FSD2, SNAP47, DGKD, SNAP29, PBXIP1,
AGPS, STX16, FKRP
